# molecular function (GO:0003674)

Organism: Homo sapiens
Source: miEAA, GO Annotations mature

microRNAs (13):
hsa-miR-1825, hsa-miR-518a-3p, hsa-miR-518c-5p, hsa-miR-518d-3p, hsa-miR-518e-3p, hsa-miR-518e-5p, hsa-miR-518f-3p, hsa-miR-518f-5p, hsa-miR-519a-5p, hsa-miR-519b-5p, hsa-miR-519c-5p, hsa-miR-522-5p, hsa-miR-523-5p
